Set: Increased Circulating Triglyceride Level MP:0001552
Species: Mus musculus
Database: Enrichr library MGI Mammalian Phenotype Level 4 2024
Set type: genes associated with a phenotype
Resource: http://www.informatics.jax.org/

Genes (234):
Abca1, Abcg5, Abcg8, Acacb, Adcyap1, Adipoq, Adipor1, Agpat2, Agtrap, Akr1b10, Alad, Aldoc, Alms1, Alppl2, Ampd2, Ankrd26, Apc, Apoa1, Apoa5, Apob, Apoc1, Apoc2, Apoc4, Apoe, Aqp8,
Aqp9, Arid3a, Asic1, Atn1, ATP5MF-PTCD1, Baat, Bbs2, Bglap, Bmal1, Boc, Brd2, Bscl2, C1qtnf2, Cav1, Cavin1, Ccnq, Cebpa, Cebpb, Cep19, Ces1g, Cib2, Clock, Cog2, Col18a1, Col4a5,
Col9a2, Col9a3, Colec10, Cpe, Cpt1c, Crh, Crtc1, Csf2, Cstb, Scp2, Cth, Cyb561, Cyp19a1, Cyp27a1, Dnajc2, Echdc1, Ecscr, Elovl6, Enho, Epm2a, Epx, Ezh2, Fabp3, Fgf21, Foxa2,
Fto, G6pc1, Gars1, Ghrhr, Glg1, Gna11, Gnao1, Gnas, Gpihbp1, Gpr26, Gpr61, Gramd1c, Grm3, Hadh, Hmgcr, Il21r, Insr, Ints12, Irs1, Irs2, Itgbl1, Kcna6, Kctd1, Kdm3a, Kif18b,
Kif2c, Klf15, Klhl5, Kmt2b, L3mbtl3, Lamb2, Larp6, Lcat, Ldlr, Ldlrap1, Lep, Lepr, Lipc, Lipe, Lipg, Lipi, Lmf1, Lpin1, Lpl, Lrp6, Lst1, Lypd3, Lyplal1, Gck, Mecp2,
Mgat4a, Mir378a, Msi2, Msto1, Mta1, Muc2, Myo18b, Nadk2, Neil1, Neu2, Nexmif, Nfasc, Nisch, Nodal, Nos1, Nos2, Nos3, Nqo1, Nr1h4, Nrxn2, Nsmce1, Nuak2, Nxn, Oca2, Oma1,
Osbpl8, Osmr, Otc, Padi4, Pax5, Pck1, Pdgfrb, Pdzd8, Phkb, Phrf1, Piezo2, Pik3c2g, Pak1, Plagl2, Pls3, Plscr3, Plvap, Pm20d1, Pon3, Ppara, Ppard, Pparg, Ppargc1b, Ppme1, Ppp1r3c,
Prf1, Prkab2, Pttg1, Rab28, Ralgapa1, Raly, Rapgef3, Rasal3, Rbm20, Retreg3, Rnf10, Rnf4, Rras, Rrm2b, Runx1t1, Cd36, Scarb1, Sclt1, Scrib, Sdc2, Sec61a1, SERPINA3, Sidt2, Sik2, Sik3, Sirt3,
Slc37a4, Slc38a10, Slc39a8, Slc40a1, Sln, Snap25, Soat2, Stag1, Steap4, Syne3, THUMPD3-AS1, Tlr5, Tm6sf2, Tm9sf3, Tmem237, Tnfaip1, Tpcn2, Tra2b, Trappc9, Trim13, Trpc2, Tub, Txnip, Ube2b, Uox,
Usp24, Vcp, Vldlr, Wdfy2, Wrn, Xrcc5, Zdhhc4, Zeb1
